Organism: Arabidopsis thaliana
Source: AGRIS AtRegNet (part 3 of 4)

DAP-seq targets, PMID 27203113, continued:
SWEET8, AT4G23900, AT2G12385, Nek7, AT1G80250, AT1G53970, AT5G62210, AT1G51440, AT5G66670, AT4G02480, AT1G65150, AT3G03930, SDIR1, AT4G32670, AT1G50020, BAT5, MYB112, KIS, MIOX5, FAB1D, HVA22G, AT5G03745, ALP, AT2G24791, AT2G27229,
AT2G14535, AT4G13262, SULTR1;2, AT5G22090, AT5G22180, AT4G32342, AT5G22730, AT1G60120, AT4G28080, B120, AT5G53570, AT5G54400, AT2G20993, RNR2A, BEH1, ARI10, AT5G53680, AT5G10580, AT2G28580, AT5G57840, RIC7, AT1G26850, AT4G08740, HA1, AT3G51930,
AT4G14100, AT2G14690, SMAP2, AT2G37470, AT2G26600, AT3G22730, AT1G66990, AT5G40470, MYB14, ACC2, IKU2, XIG, RBCS1A, NHX4, AT4G18905, ILR2, AT2G03913, CYP81D4, AT3G59480, AT5G66370, PIT1, AT2G06780, AT5G31412, PFK7, AT1G21973,
AT4G22165, BPS1, CASP, AT5G49665, MAKR4, RTFL8, AT2G17160, AT1G48450, AT1G48340, AT1G79570, NIA1, AT3G58410, AT3G50150, LBD1, AT3G56220, AT4G20860, AT5G40490, BGLU45, ASP5, AT3G43750, VPS28-1, BBX19, CYP96A15, AT2G04290, AT5G03495,
AT3G05560, AT4G13200, AT1G62950, AT4G23880, AT5G56880, SRFR1, CYP76C5, BS1, AT3G24093, AT3G52730, AT5G50360, AT3G62280, AT5G08250, EDA35, CYP71B33, AT1G53380, CDS5, CYP71A23, AT1G08125, NHX1, MPK20, AT2G26030, AT1G71200, ARL2, AT1G76050,
MLO9, AT1G66900, AT5G18910, CYP38, DGR1, AT5G05220, AT5G65300, AT4G36970, AT2G39960, WIT2, AT2G14700, AT4G20450, AT1G68350, OPT4, PUB23, RIP3, GLIP6, AT5G32600, AT3G48900, AT5G42430, AT4G33170, AT1G67150, CYCD5;1, STS, SK10,
AT1G20220, IAA33, AT5G42120, AT4G20040, AT2G11140, POLGAMMA2, CYCB1;4, PGA4, AT3G28140, CRP4, OFP1, CYCA3;3, AT4G12065, SCL30, ABCC14, TCP20, AT1G26680, AT3G17570, AT1G19170, TRFL9, SPA4, Tic20-IV, CSTF77, CSD1, MIR866,
AT4G17260, AT2G41415, AT3G01705, AT2G41445, WOX11, AT3G18870, SKL1, AT3G19800, AT3G44190, AT2G17760, AT2G20030, AT5G66550, AT3G59570, AT5G38650, AT5G45210, AT2G25040, AT5G37490, AT1G54740, CKA2, WAVE2, AT2G04110, KCS6, ARI12, AT3G58730, AT5G43420,
AT2G29800, AT1G66540, ADS4, OBP4, AT4G18000, ESE3, NAC094, AT2G43730, AT3G15530, GEX1, AT2G14090, AT5G10730, AT1G11608, AT1G70600, AT4G25433, HCF136, EDM2, AT1G24200, AT2G13175, AT2G28780, CSLD2, WPP2, CML38, NHL3, AT5G41100,
AT1G65110, ACR8, AT4G25900, CWINV5, AKN2, AT1G22560, AT1G30680, GH9C2, CHX6A, AT2G11778, AT2G44360, TGG3, AT5G10970, AUF2, AT4G09410, AT4G18660, SIM, CYP86A2, AT3G51400, AT4G17483, AT5G25500, AT4G38052, MBF1C, AT2G04900, AT5G44950,
AT3G18280, AT3G63233, AT5G56452, LHCB2.1, AT1G16680, AT4G22850, DSEL, AT3G27630, AT1G30820, HDG11, AT1G27000, AT3G43870, AT4G03816, SCRL12, AT3G18350, AT4G35655, AT3G46800, PTAC13, MUR3, ADH1, emb1381, AT1G66460, AT4G31680, MKK3, CaS,
AT2G41600, AT1G70400, MC8, PME61, AT5G46115, AT1G77290, AT1G41835, AT1G67855, MIR167d, SAD2, AT5G38310, AT2G16710, AT5G46500, AT4G11910, GLU2, RST1, AT4G39880, AT1G21330, AT1G78990, AT1G55880, AT1G17400, MUM2, RHD6, AT5G20030, AT5G54145,
AT4G06708, GulLO6, ZW18, AT5G28295, AT1G54095, AT2G03550, ICE1, AT4G02555, AT4G13600, AT2G19740, TPPC, HD2C, AT3G29156, ABCE2, AT5G17500, AT4G19450, AT4G19670, AT1G36960, LBD26, AT3G46616, BAG1, RMA1, AT1G48640, AT5G06440, AT1G61095,
AT2G19870, SCPL27, GPK1, GPAT4, AT1G23037, PYL6, AT2G28490, AT4G34320, ABI5, AT4G11400, AT1G21660, CFM3A, AT2G42650, HCA2, AGP20, XBCP3, AT2G44140, SHOT1, AT1G10040, VAG2, AT3G55252, AT4G32350, SAG21, AT4G33040, NAC6,
AT5G57500, CIPK22, AT3G29618, AT4G17650, EPR1, AT1G27170, AAP4, AT5G18160, AT1G77770, AT1G69030, BBX30, AT4G36808, GLL22, AT3G45940, NAC061, AT3G58390, AT3G18600, AT3G62050, CORI3, AT5G10080, ERF13, LBD41, AT4G02005, AT5G43020, BGLU47,
ALDH3F1, DAD2, AT5G45275, TTA1, AT5G20370, TPS11, AT1G48405, AT4G06494, SYP124, AT4G15610, EIF4A1, CYP71B4, AT1G51355, AT3G29639, CYP735A2, AT1G30016, AT4G15630, AT1G33670, AT5G22080, AT1G21480, CSLB06, CW9, AT2G39980, AT1G10090, AT3G18150,
AT1G60700, XBAT31, IDH2, AT1G22600, AT1G09050, AT3G58210, MIR397a, AT2G29160, AT5G41109, AT3G06019, OTP85, AT5G14580, ATAUX2-11, AT5G62200, AT1G69710, AT4G23440, MCD1, AT4G28160, RK2, HYR1, emb2076, GSTU6, AGL6, AT1G54010, PUP14,
AT3G06880, AT1G80530, AT3G23960, AT1G04360, AT2G28810, AT1G14650, AT4G36680, BCAT7, AT5G50900, AT5G14090, CDKC;1, NUC-L2, AT3G27327, AT4G03470, AT1G27250, AT5G03990, AT3G45220, AT1G26790, AT4G03565, EP1, AT5G48570, AT1G44382, SOS2, AT1G32780, AT5G20860,
XK-2, SEH1H, AT3G24535, AT1G29560, AT4G17840, AT1G59740, BRD4, AT3G07830, AT1G55340, RLF, CB5-C, AT4G04693, AT3G45670, AT1G32337, ZAT11, AT5G16500, ABCG19, GP ALPHA 1, AT1G74870, AT3G23370, NIT3, AT5G65880, GATL7, CLE12, AT4G05240,
AT5G22810, AT5G26080, AT3G61170, AT1G56020, AT5G02540, SADHU1-2, AT4G15050, AT1G08735, GSTU27, AT1G50140, AT1G03590, AT5G04310, APRR4, NAC010, AT5G36090, AT1G57670, AT5G52901, AT1G56150, ERF6, ARO4, AT4G03630, AT1G29540, SNL2, CYP76C2, AT4G28430,
AT2G15380, LOG3, ABCG18, AT5G15000, AT5G08110, AT5G10660, AT4G39360, RHS12, AT3G56410, RGE1, AT3G10980, AT1G20940, AT3G61840, GSTU14, AT3G25590, AT2G33550, AT5G38080, AT1G75600, TBL11, AT2G44070, CKL13, AT5G55290, AT5G11500, AT3G07230, AT1G44941,
AT1G17080, SMU2, AT1G27050, AT5G45240, AT3G61610, AT1G76210, AT2G16210, AT4G00530, AT3G22850, CAO, AT5G07820, ATG2, AT3G57620, AtIPCS2, AT5G28642, GalAK, AT5G07760, ATAB2, AT2G14835, MPK19, NAC085, CBF2, AT4G01030, SKOR, AT2G01440,
bZIP4, AT3G07115, AT3G24460, AT3G26935, AT3G57380, AT2G11950, AT2G09795, AT4G35510, AT5G06130, GATB, AT4G00600, AT1G30455, AT5G13548, AT4G03250, AMSH3, AT4G30760, AT5G66607, AT4G39530, CYP71B11, AT1G72880, AZG2, HEMA3, AT2G21080, CML11, AT1G15560,
CER3, AT2G44760, AT2G28280, XGD1, AT5G54300, UBC10, AT1G24575, AT5G45200, AT1G52910, NRT1.8, AT5G07810, RBOHD, WRKY39, TET14, AT1G31490, iPGAM2, GRP9, AT1G23300, AT1G61890, AT1G66720, AT3G30737, RGF4, ABCG2, AT5G28210, AT5G56850,
AT5G60190, AT1G64290, AT5G24790, DEAR2, AT1G25240, SPX1, XTH16, CMT3, TPS10, AT1G50220, NDP1, AT1G56220, AT1G33265, AT5G65615, JMT, AT1G10750, AT1G20795, AT5G46820, AT1G74680, AT2G09890, AT5G49420, AT2G31410, AT2G24165, AT4G32020, AT1G63750,
AT5G27410, AT2G16760, AT2G39690, AT5G57391, TRX5, LCR27, KAN, AT5G28280, UDG4, PSD3, AT5G04680, AT1G29770, AT4G31080, AT4G26220, ADT4, TGA6, AT1G79190, AT3G11110, EMB2795, AT5G62627, AT3G56277, AT3G57010, AT2G18196, NCED5, AT3G33163,
AT1G46984, AT1G69580, AT5G51920, PGSIP3, AT2G04850, SYP72, AT5G42591, CRK31, AT2G17210, AT2G42835, AT3G57580, AT2G46420, LPAT2, AT4G26310, AT3G12650, PTB1, AT3G58830, PUM24, MIR166d, AT4G08945, ARAD2, AT5G55400, EMB1674, ALMT6, CKX1,
NHX2, AT3G49060, LOX5, AT5G55140, AT3G01630, AT5G56830, CHX4, AT3G19320, AT5G52490, AT1G29310, UGT71C2, AT4G33620, AT4G23432, AT5G66950, AT5G39000, AT3G14280, CKX7, MYB39, AT1G34160, AT5G19095, AT1G52330, AT1G18960, LTI78, UMAMIT13, BBX8,
AT4G21216, AT5G45116, MAF1, AT1G80380, AT5G41310, AT1G01500, RD26, NF-YA5, PUB29, AT1G34580, AT1G49470, AT2G32820, AT1G22660, VND1, PLP4, PHT1;6, CYP708A2, AT4G31180, AT1G30515, U6acat, ABO6, AT5G16640, CNGC19, AT1G35535, AT5G49680,
AT2G21210, AT4G09920, AT2G26240, OST1, DRIP1, EDA25, AT3G05640, AT3G61825, AT3G20700, AT4G27450, ALDH2B4, AT5G34841, SECE1, AT4G37710, AT2G43230, RPS6, LST8-2, BST1, AT1G22930, AT4G10440, AT1G58050, UBC11, AT3G30722, AT4G30020, AT3G06460,
AT2G38450, GSTU23, AT4G38860, CYP710A2, UMAMIT8, NBR1, AT5G44080, AT4G16380, AT5G14770, AT3G23171, JLO, CYP97B3, AT1G12180, UBC26, AT1G65490, AT1G19715, AT5G49138, MYBC1, AT4G24977, NSH3, SUMO2, ENODL14, ANNAT7, TPI, AT2G40400,
AT1G04457, NHL25, AT1G30972, AT1G07460, AT1G67328, AT2G07440, AT1G72700, PME3, ABO5, AT3G52870, AT1G09300, HR4, AT4G16748, BGLU28, AT5G53592, IOS1, AT4G03200, BLH6, AT5G12260, BAM5, AT5G04010, AT1G33740, THI2.1, SCRL7, WAG2,
AT1G34110, PROPEP5, CRK8, AT3G48770, AT4G06654, AT1G09650, AT3G19390, HMA3, AT4G02850, AT5G02460, AT3G01015, AT2G41250, BASL, AT1G52315, HB32, HVA22J, AT5G50345, AT4G10695, JAG, AT1G66480, AT3G44716, AT1G33709, PUP3, AT1G38185, CEN2,
AT5G61330, BGLU25, LCB1, ADF4, AT3G25640, AT1G77940, AT5G41500, RKD1, AT4G13180, AT1G55035, AT5G22120, AT2G11690, AT4G08056, FEZ, GAMMA-TIP, AT5G51260, RALFL8, AT2G39490, AT4G11930, GTC2, PUM22, AT4G30830, AT3G59260, ProT3, MEE13,
AT1G18390, AT5G53230, AT5G40450, AT1G73950, AT3G50030, AT3G20760, RBL4, AT4G03010, AT1G61880, RHB1A, LON3, AT3G52490, HXK1, AT3G26490, MYB29, AT2G42730, AT4G21650, AT3G51100, AT1G65642, AT3G63510, CHLI1, CYP81H1, ATL5, AT5G03510, AT3G10430,
AT2G21530, AT1G67050, RHA2B, AT1G01305, AT2G09860, AT4G10060, ATL2, KEA5, AT2G36355, AT5G05140, ATSYTF, EDA36, AT2G01810, AT5G44760, RING, AT3G32966, ABCG12, NAPRT1, AT4G11450, AT1G08910, OBE2, KCS1, KIN11, AT5G61970, AT4G05170,
AT4G30990, CLE45, FKGP, AT1G70470, AT2G29300, AT1G28760, PTR1, AT2G19630, AT1G58245, AT3G46990, DREB2B, AT5G41710, AT2G45340, AT4G00290, PIN8, AT3G43170, AT1G23520, AT1G45140, LCR11, AT1G52696, DEG2, AT4G00750, AT5G05720, AT3G28350, AT5G07170,
AT5G60335, AT1G21470, RLK, AT5G04840, AT1G35570, PFK6, AT5G63190, MIR167a, TIP3;1, AT1G44180, AT1G13520, POLGAMMA1, AT4G10290, AT3G20975, IAMT1, AT5G45740, AT2G05090, BGLU41, AT4G26055, LOX3, LCR10, AT2G02720, SDR3, CIPK9, AT2G32320,
AT4G31320, AT1G65120, AT1G16740, NCLPP7, AT1G74010, GUS1, GRP16, AT3G14250, AT5G32112, GAMMA-VPE, AT3G45935, AT5G19640, CID8, MYB50, PKR2, FRA1, RDM4, AT1G54410, AT1G23830, AT2G24650, AT2G35430, AT5G28526, ROPGEF4, AT1G18130, AT1G64840,
AT3G09980, AGO5, AT4G05071, AT1G45243, RALFL32, TCP1, AT4G36530, AT4G10430, CESA10, AT4G09540, MIR172d, AT3G22410, AT4G00390, AT1G13310, AT4G28840, AT4G09300, AT5G67610, AT4G04480, AT1G55830, HIPP21, AtPOT1b, AT5G58330, AT4G17660, FBA2, MYB48,
TRM25, AT1G24110, AT5G01250, GA3OX3, ERF7, AGO3, AT1G53330, AT2G24800, AT5G45630, AT5G02090, AT5G66658, AT5G50840, AT5G52145, AT1G59725, AT1G73480, AT3G05345, AT1G18810, AT3G28190, AT4G07950, AT5G01110, AT5G38710, AT5G38100, AT3G29330, LATE, LCR23,
SCL14, CDKB2;1, AT3G49190, AT5G57570, PSBQ-2, AGL78, AT4G33900, AT1G74640, AT2G29220, GSTZ2, ROPGAP3, SPL14, CRK38, AT1G76580, ATJ1, ATL3, LCR26, AT1G23710, AT4G14225, AT4G26600, GSTU2, AT3G24640, AT3G22723, AT5G39990, AT5G42360,
PIL6, AT5G08560, AT2G28130, AOS, AT2G44175, AT1G77150, AT2G06922, AT5G55650, AT3G25600, SHM1, CSY5, MCM4, AT3G48760, GLR2.4, AT3G29774, AT3G48344, AT4G08039, RABG1, AT2G32235, AT1G22610, AT5G01050, AT5G11900, AT3G55160, AT5G36210, AT2G24748,
RIC10, FTIP1, GC1, AT1G67300, LCBK1, SUA, AT4G27585, AT3G30216, FUG1, AT2G37950, ARPC4, AT2G45300, AT5G54460, CYP71B3, AT1G13630, AT1G35790, AT4G09870, AT5G50450, AT5G56790, AT1G24485, AT1G68230, CDS1, UMAMIT47, AT1G67645, CAX5,
AT2G10850, SCY1, PHT2;1, AT4G28140, TT5, AOX2, ESC, AT3G53010, FD, LRL3, AT5G20670, IAA31, AT3G22072, CYP78A9, AT1G78720, AT4G07730, AT4G01895, AT1G33820, AT2G18570, AT3G29037, AT1G72510, CHX20, AT1G01390, AT5G66675, AT1G14630,
AT4G19520, MIR822, AT5G08450, AT3G17265, AT3G42711, scpl30, MAP1D, D27, AHL1, AT2G19460, AT4G18975, IVD, AT1G19560, AT5G40130, AT1G72190, TOC75-III, GDU4, AT1G48670, AT3G26742, AT4G22485, LDL3, SCE1, CP12-3, AT1G23200, AT1G66430,
AT4G08730, AT1G13500, AT4G16230, AT2G29180, HVT1, AT1G19160, RPT3, AT5G53920, AT4G22530, HMA2, AT5G28237, AT1G32090, MYC2, AT4G26060, AT1G76728, AT4G21240, AT1G68330, AT4G01150, AT5G27400, AT1G42480, AT5G04730, AT3G43820, AT5G29020, AT1G61170, ABCB3,
PHB5, WIH1, iqd17, bHLH39, MYB84, KAS III, ACS7, AT3G43573, PDLP4, AT3G01880, AT2G44780, AT5G34945, AT3G32389, AT1G71370, AT3G11350, DOX1, MEF20, BGLU22, AT3G22040, AT3G25719, AT1G64065, GH9B14, AT4G22754, SHN2, AT2G02770,
AAT, AT1G17610, AT4G06533, CID4, AT1G16225, AT3G55430, AT5G41640, AT2G07700, ABCG15, AT3G06035, AT2G23300, AT2G32160, FRO2, AT1G51650, AT5G10946, AT4G31620, RIC5, AT5G29090, AT5G46460, AT4G32140, FUT6, AT4G14301, AT5G54865, ZFP4, iqd2,
AT1G66090, LBD38, AT2G15330, AT1G20990, AT5G60570, PTAC7, AT1G02610, XTR6, BIGYIN, AT5G21080, AT3G55920, AT3G10210, CBL9, NGA4, AT3G42542, RACK1B_AT, AT5G30269, BGAL12, AT4G14310, VPS9B, AT1G32890, AT5G40690, AT5G37320, AT4G14746, AT1G64195,
AT4G09340, AT5G16350, E13L3, AT3G55240, RHA3B, NAC2, AT3G14060, AT2G01023, AT3G05602, TAP38, RPN13, AT1G29620, PUP1, AT3G46384, AT5G51800, AT2G41475, AtMYB103, AT4G10510, AT1G22670, AT3G21470, AT4G34400, AT4G31260, EXPA7, AT2G24340, AT1G51860,
AT2G46308, BCAT-2, AT2G23400, AT1G29290, AT1G02070, AT3G30705, AT1G60360, AT1G76460, CYP78A10, AT3G44091, CRT1, AT1G12050, NAC050, AT4G03285, AT1G51910, CER7, FUR1, CYP78A8, ATSTE14B, AT5G07710, AT5G22310, AT5G11020, AT2G26780, AT1G21500, AT4G18630,
AT1G07850, AT3G26530, AT2G38465, AT4G14815, PLL5, PMI1, AT4G13965, RUS4, AT4G35680, AT3G44280, AT5G40630, AT5G18320, AT1G66860, AT5G60370, YAB5, AT3G12540, AT4G03340, AT5G27470, AT3G03770, ATBET12, AT2G40270, AT3G44717, ACA4, AT3G51090, AT5G03130,
AT3G52250, AT1G79480, AT5G44300, AT5G12050, AT3G43930, AT4G02650, AT3G42434, AGP22, AT3G04184, AT5G16230, AT3G49300, UCP5, AT5G60160, AT2G12855, AT5G20220, NADP-ME3, scpl28, CEF, AT2G01820, ARI14, 4CL5, MEB2, AT1G55690, GH9B16, CDG1,
AT5G61280, AT5G62080, EDS5, AT1G13670, AT5G44390, AT4G27250, AT1G61980, AT2G37290, AT5G44005, ACHT3, AT5G11830, AT2G30960, AT2G32360, AT1G59675, AT1G51890, AT2G05914, MIR858a, GLN1;4, PAP22, AT1G63200, AT5G50190, NAC007, AT3G56740, AT1G55070, AT3G46070,
AT1G02650, AT3G11600, MC9, BT4, AT3G12710, AT3G55420, AT2G34140, SPL5, CYP702A1, AT5G60610, AT2G34280, AT5G12270, IAA13, AT4G28740, IRE1A, AT3G21791, AT3G52920, AT2G25975, AT5G63087, ACA8, THFS, AT2G12390, AT4G28800, AT4G12270, PFA-DSP3,
AT1G48230, AT1G64600, BGLU15, RPL24A, RANGAP2, AT1G64680, MES18, AT4G00467, AR781, bZIP68, GH9B17, HDG4, AT3G62270, AT3G61111, AT4G14250, AT1G62290, AFP3, AT2G19290, RAP2.4, NF-YA7, AT3G45570, PP2A, AT1G75261, RR20, DLAH,
AT4G33600, AT3G22290, AT4G39670, TUB6, AT3G25630, TPR12, CNGC16, CYP702A2, AT5G65130, AT5G36297, AT5G28880, AT5G16610, KINESIN-13A, AT5G05890, AT2G43860, AT5G24570, BAM6, GH3.3, AT3G49650, APTX, AT5G28620, ERCC1, AT1G24320, AT3G44970, LTPG2,
NAP12, AT4G26340, NEF1, SAUR20, SQE3, AT1G28090, AT2G04580, PCR1, WOX4, AFB2, AT5G35735, FKBP53, PAE1, AT2G24730, AT5G34871, AT1G49180, AT2G16520, CNGC7, LHCA3, AT2G07213, AT1G47940, AT1G71980, LUT2, Hsp81.4, AT4G04690,
WLIM1, AT1G57690, AT1G11950, AT3G29760, AT5G02480, WIP2, AT1G62520, AT3G31950, AT1G51050, AT5G34860, AT2G37435, RGP2, AT1G43775, AT5G18310, AT1G28100, AT4G30450, UPS1, AT1G79150, AT1G64180, AT5G22791, AT4G07526, LBD18, PUMP1, AT5G16900, AT4G12617,
AT4G34555, HSP60, OS9, VHA-A1, AT2G01220, AT4G20000, sks4, AT4G19570, AT4G35120, AT1G59880, AT5G19190, AT1G11860, AT3G25572, AT2G34300, AT3G44640, AT2G36650, AXS2, AT4G13490, SOT18, AT5G15520, SK15, WRKY57, AT1G14340, AT4G13680, AT1G80440,
AT4G20290, MYB76, AT1G44920, BCS1, AT1G73490, AT5G62710, AT5G20970, AT3G51190, AT4G15430, AT4G03873, AT1G79130, AT1G05430, ATPK7, ROT3, AT3G60510, AT5G25210, AT3G08780, AT4G22090, AT3G24260, AT4G30030, AT1G75060, AT2G38900, AT3G08880, AT1G07750, AT2G27930,
WAVE5, FLA21, AT3G42386, AT5G42640, COB, AT1G69190, AT4G14420, AT1G15770, ATMPK8, AT5G01150, MIPS1, AT4G34065, AT5G34854, AT3G22540, AT1G43895, AT3G44590, AT2G14640, ARCK1, MAPKKK16, CYSB, ERA1, SDR1, TRM18, PAL3, ZIP4,
RPP13, AT5G38380, AT3G29725, NCED9, CYP98A9, AT5G54130, AT2G03690, ABCG3, YUC4, AT5G50000, AT3G48450, AT5G27043, cPT5, AT5G62960, AT2G40925, KCS19, AT4G31880, KLCR3, AT5G23890, CYS1, AT1G20657, CHX12, AT5G50915, CYP71B32, bZIP7,
AT1G22540, AT2G02430, ARA4, RALFL24, AT2G20921, AT2G40815, AT3G61680, RCI2A, AGP18, AT3G05460, IQD10, ABCG38, AT3G50340, AT2G07090, AT3G50651, AT2G16385, RING1, RUP2, AT2G14190, AT3G49200, AT1G16650, AT2G06908, AT4G04404, AT3G59150, ALS3,
AT5G06570, AT5G11290, PUX2, AT3G62200, MBD10, ZIP10, AT2G02700, XTH3, AT1G62370, AT3G44170, HB1, AT4G24265, AT1G06760, AT1G63530, AT3G24330, AT2G01680, AT1G73210, AT3G23325, AT3G50190, PUM21, AT1G13760, AT3G07570, AT3G02100, AT1G73430, ABCA7,
AT3G04330, AT4G08090, AT5G12970, AT5G01790, AT4G33860, AT5G40620, HSF4, AT1G30590, AT2G32880, TBL24, AT3G10350, AT4G05360, AT4G32924, GRF6, KUOX1, AT5G18840, AT1G43630, MLO6, AT4G16050, AT3G23930, AT1G14970, ISU2, AT1G52660, AT3G51660, AT1G32975,
LINC3, AT3G47210, AT1G20950, AT3G30110, AT3G58950, AT5G48830, AT4G27435, AT4G08078, CYP87A2, LYK4, ESL1, AT1G68400, G3Pp4, CYP705A4, AT4G36170, AT5G47440, AT4G16563, AT4G25180, AT5G23955, PP2-B1, AT3G59070, MEE55, AT1G52190, AT4G06718, AT3G45500,
AT5G40981, GRI, AT4G05310, BR6OX1, AT5G07620, AT5G01720, FXG1, NF-YA10, AT5G20440, MYB81, LCV3, AT5G46080, AT3G04150, BAS1, AT3G48550, AT5G52055, AT5G16550, BGLU11, AT3G15570, emb1027, FIB, SEOR1, ERL2, AT1G66852, FLA15,
AT1G71360, AT2G30670, AT5G63630, DGK1, AT5G65550, AT1G68390, CYCD6;1, AT5G58880, RGF9, AT3G23420, AT1G16770, WRKY10, AT2G18140, FKBP13, AT4G14370, LBD2, MIR391, AT5G36160, HB30, AT4G34215, AT5G24890, AT2G19310, AT2G03500, AT1G71710, NIP2,
HRS1, AT1G30960, RCK, AT1G69523, CPSF160, NAM, KUP5, AT3G43444, AT1G75530, AT5G17120, GATA23, AT4G04960, AT3G18170, AT5G47950, AT1G53070, AT3G23510, AT5G25440, RRC1, WAT1, AT2G33707, AT4G04972, AT1G70350, FAR5, AT2G21300, AT4G01245,
GAD5, AT5G31787, AT1G37080, AT4G26210, AT5G02920, AT4G34730, HSP18.2, NAC016, PAHX, HR1, AT5G23160, AT5G22580, AT1G50580, AT3G06620, AT2G02890, WRNEXO, AT1G78070, AT1G63480, AT4G24480, AT1G14270, AT5G54520, U6-26, AT5G48130, AT3G26486, AT5G17960,
AtMT4a, AT1G70280, AT1G55365, AT5G41490, AT3G12900, AT5G22530, AT5G22930, AT3G20200, AT5G01070, AT3G28590, AT3G47090, AT3G52260, AT1G01150, AT5G20885, AT1G29140, AT2G13690, AT1G23201, AT4G32230, ABCA12, RLP7, AT4G19910, AT2G17460, AT5G65180, AT2G28426, AT4G11540,
SPL15, AT4G27900, AR192, AT2G16460, Tic32-IVa, RABA1c, AT5G52940, AT5G28910, NACA3, AT4G08910, AT3G10912, AT5G16720, AT3G11210, AT1G63570, AT1G33950, AT2G44320, AT1G27890, AT1G56030, ULP1B, AT5G28600, sks3, FAB1A, AT1G22550, AT5G41612, AT2G06985,
AT5G11070, CLE13, AT3G55650, U2.6, AT1G63630, MYB59, AT1G50080, AT4G25672, AT1G70430, AT2G22335, DOF2.4, AT1G35740, AT1G45150, AT4G25320, AT4G07810, ROPGEF11, AT1G76240, AT1G64150, AT2G20495, XPB1, AT3G29630, AT3G43835, AT1G01630, WRKY9, LPP4,
AT1G61090, AT3G02810, NIT2, AT4G14226, AT3G42850, AT3G27290, XTH13, AT2G31690, AT1G10380, GUS3, AT5G26692, AT4G37100, AT5G25800, RLP38, AT5G39240, AT3G19310, MYR1, AT5G35575, AT5G60460, AT4G22490, AT3G26910, AT2G31730, LSF1, AT2G30942, cycp3;1,
AT1G14020, HAOX1, AT3G14710, AT2G46160, CYP98A3, AT5G57480, AT2G34210, AT5G66790, AT1G61050, PUB15, AT2G46600, AT2G34360, AT5G49540, CYSA, AT3G22968, AT2G40250, SPPL2, SMG7, SEP3, AT4G16146, scpl4, AT3G24250, PUM9, AT1G36220, PUX3,
AT3G15860, AT3G30510, SPL2, AT5G62130, HDT4, AT4G20820, AT1G48530, HMT-1, HDA05, AT5G14020, AT1G23180, NSH5, AT4G19160, AT5G44960, AT1G16760, SUC1, AT1G09176, AT3G51870, AT1G72100, PAL1, PUP2, DiT1, ENT6, ROPGEF3, AT1G16480,
CLE16, KOR2, GAUT12, AT4G10860, AT5G62830, AT3G46730, AT5G08360, HMG1, AT3G43522, AT1G23000, BBX27, AT3G45242, AT3G05990, GLP9, AT3G59340, AT5G26805, AT5G18450, AT5G06740, AT1G69485, AT1G02020, AT1G50575, AT4G37235, AT4G22900, AT5G03710, AT1G19086,
AT5G56530, AT1G23410, SVB, AT5G43745, LBD9, AT3G13910, AT5G35111, AT5G20225, AT3G57640, AGL64, RAN1, 3xHMG-box1, AT5G27870, OPT9, COR314-TM2, AT4G11950, MES15, AT3G26612, AT1G30130, BBX28, RBX1, AT1G05320, UMAMIT28, AT3G48220, OPT8,
AT1G36933, PDE345, AT2G35945, EMB2279, TPR13, NPQ4, AT5G43770, GSTU4, SYP42, TES, MORF4, SLD1, AT5G64343, AT5G36903, AT1G07650, CYP71B25, AT5G63410, AT1G78110, AT1G62780, CAT3, AT4G02325, ROPGEF2, AT4G36180, AT5G48550, AT4G16935,
SWEET12, AT3G44410, AT5G24350, AT5G05330, RSZ22a, PUB19, PAF2, LRR XI-23, AT1G16515, TCP12, AT1G34500, AT1G43785, AT2G13335, AT3G44175, AT5G15740, GALS3, AT3G42553, RCI3, LTP12, AT3G05950, AT2G16270, sks17, AT4G13265, AT2G25050, GDPD2,
AT3G21755, DOF6, AT1G79620, ERL1, GEK1, CDF3, KCS21, BOR5, DYT1, CYP705A18, AGC1.7, NRS/ER, MES3, AT1G14240, ACS, SK21, AT5G45650, GID1B, BGAL14, CSLB02, AT1G22230, P5CS1, AT2G37220, AT4G39610, AT3G58860,
MIR418, AT2G27285, AT4G23720, AT2G33170, ACS5, AT2G33160, AT5G48490, AT1G31780, AT1G28323, AT1G16489, AT3G47630, AT1G35780, ABCG4, AT4G38060, PPC4, AGL8, AIP2, AT5G39460, HKL3, AT4G15740, FH6, AT5G14990, AT2G14830, AT1G67120, AT5G49900,
AT1G64560, AT1G61610, AT2G29620, AT4G02880, IRE1-1, AT5G38440, GPAT5, AT1G55270, AT1G28030, AT2G05120, AT4G07820, CYP71B18, ADF9, AOC1, AT4G17908, AT1G27190, WAVH1, IAA18, SKS6, AT5G16010, AT5G58820, AT3G19620, AT5G60310, PLC1, AT1G63205,
LTP5, AT2G18970, AT1G11440, CXIP2, MYB79, ARP6, AT1G04090, AT2G44770, LBD15, AT2G26750, AT2G44390, AT3G50270, AT1G52860, AT4G04405, HWI1, AT2G41473, LCR56, AT1G29025, AT4G10820, AT1G74940, RANBP1, AT5G25754, LCR49, ATS9, AT1G53930,
AT1G31250, AT2G27315, AT2G02050, CIPK19, AT5G05480, scpl47, AT3G45470, CPR5, AT4G18450, RIPK, EXPB2, SUT4, AT1G15290, AT1G26430, AT1G52855, AT2G05950, AT5G26717, AT5G53240, AT5G05300, XRN4, AT2G28710, TPS9, AT1G11770, AT5G27140, WRKY25,
MES12, DRP4A, AT5G43175, AT3G56030, AT3G24065, ARF10, STM, AT2G06950, NAC042, AT2G15730, CYP71B28, GA2OX6, AT1G09575, RRP4, RTL1, AT3G32043, RWA1, AT1G20300, GATL10, GGT1, AT1G31175, AT5G01700, OBP1, ATMYC1, AT3G60610,
AT2G18850, CKB4, ARI8, AT1G46048, cwINV4, AT5G03180, AT1G76250, AT1G33320, XTH18, AT4G19370, AFP2, VPS35A, AT2G32315, AIL5, GL22, AT3G21590, AT5G37140, PSY1R, AT2G13363, PME44, AT2G32350, AT4G08876, CIPK3, AT2G05642, COBL2,
AT3G05260, AT5G17080, PAPP2C, AT4G13120, AT4G14970, GA2OX4, AT4G37510, PIF4, TLP7, AT5G25580, BCA5, AST91, AT5G17750, ABCG11, AT3G09870, AT1G61260, AT1G32250, MTPA1, CYP81D5, AT2G02900, IAA1, PUM8, AT1G10140, AT1G65190, AT4G03610,
ADS1, BGAL9, AT5G13140, ALA1, AT2G04250, AT3G44765, AT1G36440, FTSH6, UGT72E1, AT3G26934, AT2G24160, ABCA3, AT5G16120, AT4G14060, AT3G01490, RTFL2, UTR2, AT1G35050, AT5G63200, CYP71B16, AT5G18390, AT5G05790, AT1G48490, AT2G24945, DTX35,
AT1G26200, LCR15, AT5G45120, WAKL3, AT3G45400, AT4G18425, AT5G25860, AT3G26670, GH9B12, AT1G72430, AT2G42320, AT5G62820, AT3G12320, TBL34, A/N-InvF, CHX26, MYB57, AT3G46360, AT3G11590, AT5G45020, AT5G28773, AT1G12320, AT5G66310, AT5G60720, AT5G57126,
AT4G30260, ELF5, CRK24, AT3G33193, AtMT4b, AT4G20800, TIF3B1, FEI1, AT4G25090, AT5G01880, ATSUV3, J3, AT4G12980, WIH3, AT4G28811, TAF2, AT3G09020, MES10, NRP1, AT5G21020, SNRK2-8, AT1G55030, ABCC1, RALFL26, AT2G46230,
AT5G53420, NAC069, AT5G10504, AT2G05640, AT5G65575, AT5G47060, AT1G78420, AGL89, AT1G13970, AT1G52618, CYP715A1, RLP21, AT3G51290, AT3G27230, TRE1, AT3G13594, DIS2, AT3G14840, UMAMIT15, FLS2, ABCG8, AT5G61390, ABCD2, AT1G76965, RABE1b,
LCR57, emb1138, AT2G24530, BZIP53, AT1G33930, AT1G08315, AT1G11110, RFO1, AT3G56140, FZR2, AT1G05510, MYB111, AT1G49960, AT4G19220, AT3G53040, IPT2, AT1G51540, AGL88, AT3G57000, AT5G51510, SLP2, GRP19, AT2G45406, CDC25, MYB47,
AT3G44840, AT3G60238, AT2G30660, ZIP6, NAC090, AT2G17723, AT5G15200, AT5G28780, MYB65, LOS2, AT5G66090, XW6, AT3G05150, AT4G32630, AT4G18950, AT4G39780, AT1G32970, NAP1;3, AT3G60590, AT1G17744, AT4G05475, AT4G34770, AT4G19970, AT5G14280, AtS40-3,
AT5G33441, TPK2, AT1G68660, SFP1, AT4G22240, BBX16, AT3G60972, AT4G34480, AT1G15200, AT5G47510, AT3G50300, AT4G23340, AT1G09260, CYP90D1, AT1G47380, CYCD1;1, AT3G14970, AT1G13240, AT5G15948, AT4G19420, AT1G63220, AT1G66870, AT4G36610, NRAMP6, AT2G25770,
AT5G17780, AT4G16830, LGO, AT3G51000, AT4G28703, AT5G60080, AT1G48980, AT2G22210, CRU2, AT3G43431, LACS8, SWEET14, AT3G29970, AT5G62150, AT4G19410, AT1G31710, AT2G02880, LHCA4, AT5G10770, AT2G04039, FBW2, ERF110, AT3G45510, GUT1, AT2G38365,
AT2G26940, AT4G36925, LCR29, AT4G22820, SQD2, VPS34, MPL1, AT1G67025, MIR416, ATG8B, CDI, AT5G04700, REM22, AT1G05780, PAO5, AT3G25120, AT4G23500, AT1G32980, AT5G61120, FAAH, PAC1, NADK2, AT4G08670, AT3G49550, OBF5,
EFE, AT5G03330, AT5G27430, AT4G22380, AT5G39330, AT4G35810, AT3G45577, ERF9, UGD1, ATBETAFRUCT4, CYP89A5, AT2G38800, PP2-B11, AT3G44770, AT3G51360, AT2G37840, AT2G42190, sks5, ATS1, CRK14, AT3G27027, U49.1, BAS, UMAMIT21, AT1G31670,
IPT5, PRMT10, RBOHA, MIR166a, AT3G60270, AT3G19530, GH3.1, AT5G39110, AT2G27060, SRG1, AT3G28200, AT1G26771, AT1G29570, AT5G38130, AT4G38370, NSH4, AT1G33710, AT1G48180, AT5G42323, AT3G49051, AT5G65470, PGM2, AT5G52545, AT2G24370, DRP4D,
KLCR2, AT5G35605, AT1G70390, AT2G21430, RRS1, CAMS1, C4H, NAC075, AT4G26540, SOS1, AT3G57460, AT2G44530, AT3G28580, AT2G14200, DWF1, AT4G11570, MEI1, AT2G30380, AT2G17600, UPI, AT5G56200, AT4G18740, AT1G68420, AT2G25790, AT5G48650,
AT2G23820, AT4G35690, CIPK25, CIPK4, AT1G29430, AT1G27008, AT1G65010, NET2B, AT4G09450, RLP37, AT4G07662, AT5G38344, AT5G67040, FAC19, AT5G39060, AT2G23985, sks10, AT5G24220, GS2, MGP4, CHX14, QWRF4, AT2G20080, AT3G14452, AT4G33480,
AT3G11773, AT1G65810, CYP83B1, NFD4, CCD7, AT1G08180, AT5G39470, AT5G49690, SCRL27, iqd21, AT5G37730, MAX2, AT3G24740, AT1G32880, AT4G06479, AT2G20670, AT5G61400, IGMT5, AT3G58400, AT5G25430, MYB15, BHLH100, STZ, AT3G01472, AT1G66660,
GRF9, AT1G04990, AT5G26731, WOX2, ABCG1, AT4G06658, ENODL18, AT1G09190, AT3G51230, AT2G27130, AT4G23730, PERK5, AT4G20100, AT1G02830, AT5G37732, CYP702A8, AT1G66553, AT1G64385, ZFP5, ATPP2-B3, RS31, CRK37, AT4G36430, AT4G22980, AT3G46110,
AT2G36815, PAP2, AT1G26290, AT5G17700, AT5G52882, AT1G71110, AT5G27700, HSP1, AT1G60560, AT1G21245, ICK1, AT5G44380, AT4G30330, AT5G14700, AT1G47265, MEF3, AT2G05960, AT2G16367, AT4G31450, IAGLU, AT2G07540, AT2G43880, AT4G21970, EXLB1, AT1G55160,
AT4G16640, AT4G16330, LQY1, AT3G25480, AT2G42930, AT1G75460, UPL5, AT2G13300, RRTF1, AT1G30710, AT3G05390, DIN10, SHM4, AT1G07520, AT3G09670, APK1A, AT1G53640, NIC3, NAC084, LBD10, AT1G33500, AT2G05160, AT4G20310, AT5G45780, AT5G33406,
AT3G46870, TOC64-V, AT3G27150, AT1G65365, AT1G03990, SFH12, AT5G44310, CEL3, AGD4, AT1G03440, AT3G57340, AT3G24490, AT5G19900, AGP5, WRKY51, AT2G33585, PAP14, AT2G38630, AT3G60070, AT5G31804, AT1G09880, AT1G48953, CAND1, AT5G44540, AT5G53144,
AT1G32600, AT5G62240, AT5G37175, AT3G58430, PG1, AT3G46600, TRM19, AT2G20050, SPS2F, AT1G16570, AT4G07915, AT4G09430, UGT84A2, SPP, AT3G56320, AT5G18340, MIR172b, VPS24.2, AGD15, ACX1, AT1G64300, AT1G78095, TOP1BETA, AT3G19360, AT3G01328

Transcription factor: NAC071 (AT4G17980)
